# spondyloepiphyseal dysplasia

Organism: Homo sapiens
Source: Rat Genome Database disease ontology annotations
Evidence codes: IAGP association of genotype and phenotype

An osteochondrodysplasia characterized by skeletal dysplasia mainly involving the spine and proximal epiphyses resulting in shortening of the trunk and limbs.

Genes annotated directly (8):
- ACAN (aggrecan): IAGP from ClinVar PMID:25741868
- B3GALT6 (beta-1,3-galactosyltransferase 6): IAGP from ClinVar PMID:24033266
- BNIP1 (BCL2 interacting protein 1): IAGP from ClinVar PMID:25741868
- COL2A1 (collagen type II alpha 1 chain): IAGP from ClinVar PMID:11746045; IAGP from ClinVar PMID:22791362; IAGP from ClinVar PMID:25741868
- FLNB (filamin B): IAGP from ClinVar PMID:16752402
- RAB33B (RAB33B, member RAS oncogene family): IAGP from ClinVar PMID:25741868
- RPL13 (ribosomal protein L13): IAGP from ClinVar PMID:23956136
- TRPV4 (transient receptor potential cation channel subfamily V member 4): IAGP from ClinVar PMID:20503319

Further genes annotated to more specific terms (7):
CHST3, HAPLN1, MBTPS1, MIR140, MT-TV, NMNAT1, TRAPPC2

Identifier: DOID:0112280
Synonyms: SED
Parent terms: is a osteochondrodysplasia
Child terms with annotated genes: spondyloepiphyseal dysplasia with congenital joint dislocations (2); spondyloepiphyseal dysplasia, Holling type (1); spondyloepiphyseal dysplasia Maroteaux type (1); spondyloepiphyseal dysplasia Stanescu type (1); spondyloepiphyseal dysplasia Kimberley type (1); spondyloepiphyseal dysplasia Kondo-Fu type (1); spondyloepiphyseal dysplasia tarda (1); spondyloepiphyseal dysplasia Nishimura type (1); spondyloepiphyseal dysplasia, sensorineural hearing loss, intellectual developmental disorder, and Leber congenital amaurosis (1); spondyloepiphyseal dysplasia congenita (2)
